Set: Extension Of Telomeres R-HSA-180786
Species: Homo sapiens
Database: Enrichr library Reactome 2022
Set type: genes taking part in a curated pathway
Resource: https://reactome.org/download-data

Genes (50):
- RTEL1 (regulator of telomere elongation helicase 1)
- DKC1 (dyskerin pseudouridine synthase 1)
- POLD1 (DNA polymerase delta 1, catalytic subunit)
- TERF2 (telomeric repeat binding factor 2)
- WRN (WRN RecQ like helicase)
- LRIG1 (leucine rich repeats and immunoglobulin like domains 1)
- NHP2 (NHP2 ribonucleoprotein)
- CHTF18 (chromosome transmission fidelity factor 18)
- CHTF8 (chromosome transmission fidelity factor 8)
- RFC2 (replication factor C subunit 2)
- POLR1A (RNA polymerase I subunit A)
- STN1 (STN1 subunit of CST complex)
- PRIM1 (DNA primase subunit 1)
- RFC5 (replication factor C subunit 5)
- POLD2 (DNA polymerase delta 2, accessory subunit)
- TINF2 (TERF1 interacting nuclear factor 2)
- CDK2 (cyclin dependent kinase 2)
- RUVBL1 (RuvB like AAA ATPase 1)
- TERF2IP (TERF2 interacting protein)
- GAR1 (GAR1 ribonucleoprotein)
- RPA3 (replication protein A3)
- PCNA (proliferating cell nuclear antigen)
- PIF1 (PIF1 5'-to-3' DNA helicase)
- DNA2 (DNA replication helicase/nuclease 2)
- POLR1B (RNA polymerase I subunit B)
- ACD (ACD shelterin complex subunit and telomerase recruitment factor)
- POLD4 (DNA polymerase delta 4, accessory subunit)
- TERF1 (telomeric repeat binding factor 1)
- FEN1 (flap structure-specific endonuclease 1)
- BLM (BLM RecQ like helicase)
- RUVBL2 (RuvB like AAA ATPase 2)
- SLC19A1 (solute carrier family 19 member 1)
- PPP6C (protein phosphatase 6 catalytic subunit)
- WRAP53 (WD repeat containing antisense to TP53)
- NOP10 (NOP10 ribonucleoprotein)
- RFC3 (replication factor C subunit 3)
- CTC1 (CST telomere replication complex component 1)
- DSCC1 (DNA replication and sister chromatid cohesion 1)
- CCNA1 (cyclin A1)
- CCNA2 (cyclin A2)
- SHQ1 (SHQ1, H/ACA ribonucleoprotein assembly factor)
- RFC4 (replication factor C subunit 4)
- POT1 (protection of telomeres 1)
- POLA2 (DNA polymerase alpha 2, accessory subunit)
- POLA1 (DNA polymerase alpha 1, catalytic subunit)
- PPP6R3 (protein phosphatase 6 regulatory subunit 3)
- TERT (telomerase reverse transcriptase)
- PRIM2 (DNA primase subunit 2)
- ANKRD28 (ankyrin repeat domain 28)
- POLD3 (DNA polymerase delta 3, accessory subunit)
